Organism: Drosophila melanogaster
Source: FlyEnrichr library GO Biological Process GeneRIF Predicted zscore
Set type: genes predicted for the term from their co-expression with genes already linked to it

Genes (39):
- hang (hangover)
- hop (hopscotch)
- Nup153 (Nucleoporin 153kD)
- lin (lines)
- nito (spenito)
- Cenp-C (Centromeric protein-C)
- rin (rasputin)
- east (enhanced adult sensory threshold)
- H (Hairless)
- Nup358 (Nucleoporin 358kD)
- mod(mdg4) (modifier of mdg4)
- yem (yemanuclein)
- CycE (Cyclin E)
- Gug (Grunge)
- woc (without children)
- rno (rhinoceros)
- fs(1)h (female sterile (1) homeotic)
- Rox8 (Rox8)
- mld (molting defective)
- dom (domino)
- mnb (minibrain)
- Bub1 (Bub1 kinase)
- Polr2A (RNA polymerase II subunit A)
- Jarid2 (Jumonji, AT rich interactive domain 2)
- Pcl (Polycomblike)
- E(bx) (Enhancer of bithorax)
- dx (deltex)
- Taf4 (TBP-associated factor 4)
- ADD1 (ADD domain-containing protein 1)
- mask (multiple ankyrin repeats single KH domain)
- Su(z)12 (Su(z)12)
- osa (osa)
- BRWD3 (BRWD3)
- Set8 (SET domain containing 8)
- Blm (Bloom syndrome helicase)
- Bap170 (Brahma associated protein 170kD)
- Tlk (Tousled-like kinase)
- zld (zelda)
- Hmr (Hybrid male rescue)

Set: transcription elongation from RNA polymerase II promoter (GO:0006368)
